# tarsal gland development

Organism: Rattus norvegicus
Source: Gene Ontology annotations
Aspect: biological process
Evidence codes: IEA electronic annotation; ISO sequence orthology

The process whose specific outcome is the progression of a tarsal gland over time, from its formation to the mature structure.

Genes annotated directly (2):
- Ash1l (ASH1 like histone lysine methyltransferase): acts upstream of or within, ISO
- Scd (stearoyl-CoA desaturase): involved in, IEA; ISO

Identifier: GO:1903699
Synonyms: gland of Meibom development; glandula tarsales development; Meibomian gland development
Parent terms: is a sebaceous gland development
